ABplppa
Caenorhabditis elegans, Alliance of Genome Resources curated wild-type expression

embryonic cell

Identifier: WBbt:0006579
Parent terms: is a embryonic cell

Genes expressed here (4):
- ceh-13 (Homeobox protein ceh-13): (Nematoda Life Stage, immunohistochemistry) PMID:10068646; (Nematoda Life Stage, immunohistochemistry) PMID:9334268
- elt-6 (Transcription factor elt-6): (Nematoda Life Stage, in situ reporter) PMID:11532911
- ten-1 (EGF-like domain-containing protein;Teneurin-1;Tox-GHH domain-containing protein): (Nematoda Life Stage, in situ reporter) PMID:15936327
- egl-18 (Putative transcription factor egl-18): (Nematoda Life Stage, in situ reporter) PMID:11532911
